Organism: Pseudomonas aeruginosa PAO1
Source: Gene Ontology annotations
Aspect: biological process
Evidence codes: IBA biological aspect of ancestor; IDA direct assay; IEA electronic annotation

Genes annotated directly (3):
- amiR (aliphatic amidase regulator): involved in, IDA PMID:8918468
- nusA: involved in, IEA; IBA
- nusG: involved in, IBA; IEA

GO term: transcription antitermination
A positive regulation of gene expression mechanism that allows RNA polymerase to continue transcription beyond a termination site, thus allowing expression of downstream genes under specific conditions.
Identifier: GO:0031564
Synonyms: transcriptional readthrough
Parent terms: is a positive regulation of gene expression; is a negative regulation of termination of DNA-templated transcription
